Organism: Sus scrofa
Source: Gene Ontology annotations
Aspect: biological process
Evidence codes: IBA biological aspect of ancestor; IEA electronic annotation

Genes annotated directly (2):
- CAND1 (cullin associated and neddylation dissociated 1): involved in, IEA; IBA
- CAND2 (cullin associated and neddylation dissociated 2 (putative)): involved in, IEA; IBA

GO term: SCF complex assembly
The aggregation, arrangement and bonding together of a set of components to form the SKP1-Cullin/Cdc53-F-box protein ubiquitin ligase (SCF) complex.
Identifier: GO:0010265
Parent terms: is a protein-containing complex assembly
